Organism: Danio rerio
Source: Alliance of Genome Resources curated wild-type expression (part 1 of 5)
Aspect: zebrafish anatomy

Genes expressed here (1502):
- wdhd1 (WD repeat and HMG-box DNA binding protein 1): (Pharyngula:Prim-5, RNA in situ) PMID:38850245; (Pharyngula:Prim-25, RNA in situ) PMID:38850245
- ppm1g: (Segmentation:20-25 somites, RNA in situ); (Segmentation:26+ somites, RNA in situ); 2 more
- glra4b: (Hatching:Long-pec, RNA in situ) PMID:30323738
- nlgn4xb: (Hatching:Long-pec, RNA in situ) PMID:20063411; (Pharyngula:Prim-5, RNA in situ) PMID:20063411
- atp1a3al: (Pharyngula:Prim-15, RNA in situ); (Segmentation:20-25 somites, RNA in situ); 3 more
- crabp2a: (Pharyngula:Prim-5, RNA in situ); (Pharyngula:Prim-5, RNA in situ) PMID:15661643; 6 more
- idh1: (Segmentation:26+ somites, RNA in situ); (Pharyngula:Prim-5, RNA in situ); 1 more
- mapta: (Pharyngula:Prim-5, RNA in situ) PMID:19584432
- dyrk1aa (dual-specificity tyrosine-(Y)-phosphorylation regulated kinase 1A, a): (Pharyngula:Prim-5, RNA in situ) PMID:31043432; (Larval:Day 5, RNA in situ) PMID:34090874
- mcmbp: (Pharyngula:Prim-15, RNA in situ); (Pharyngula:Prim-25, RNA in situ)
- map2k5: (Pharyngula:Prim-5, RNA in situ) PMID:28596290
- irx3a: (Pharyngula:Prim-5, RNA in situ) PMID:22898304; (Pharyngula:Prim-25, RNA in situ); 10 more
- sb:cb322: (Pharyngula:Prim-25, RNA in situ); (Segmentation:26+ somites, RNA in situ); 3 more
- sncb (synuclein, beta): (Pharyngula:Prim-5, RNA in situ) PMID:22128150
- cdk7: (Larval:Day 5, RNA in situ) PMID:17287831
- ncoa3: (Pharyngula:Prim-5, RNA in situ); (Segmentation:26+ somites, RNA in situ); 1 more
- ncapd2: (Pharyngula:Prim-5, RNA in situ) PMID:19586528
- chata: (Adult, immunohistochemistry) PMID:20504969; (Adult, immunohistochemistry) PMID:21443931; 8 more
- lgi1a: (Pharyngula:Prim-5, RNA in situ) PMID:16014869
- prtga (protogenin homolog a (Gallus gallus)): (Pharyngula:Prim-15, RNA in situ) PMID:16881056
- id2a: (Pharyngula:High-pec, RNA in situ); (Hatching:Long-pec, RNA in situ)
- slc3a2b: (Segmentation:20-25 somites, RNA in situ); (Pharyngula:Prim-5, RNA in situ); 1 more
- cldn29: (Hatching:Long-pec, RNA in situ); (Larval:Day 5, RNA in situ); 1 more
- rrm1: (Pharyngula:Prim-25, RNA in situ); (Segmentation:20-25 somites, RNA in situ); 5 more
- onecut1: (Pharyngula:High-pec, RNA in situ); (Pharyngula:Prim-5, RNA in situ); 7 more
- tekt2: (Pharyngula:Prim-25, RNA in situ); (Pharyngula:Prim-15, RNA in situ)
- prkcea: (Hatching:Long-pec, immunohistochemistry) PMID:17403595; (Larval:Day 6, immunohistochemistry) PMID:17403595; 1 more
- hoxb4a: (Pharyngula:Prim-25, RNA in situ); (Pharyngula:Prim-5, RNA in situ) PMID:18627100; 8 more
- aqp3a: (Pharyngula:High-pec, RNA in situ); (Hatching:Long-pec, RNA in situ); 2 more
- aplp1: (Pharyngula:Prim-5, RNA in situ) PMID:32576936
- st8sia3: (Pharyngula:Prim-5, RNA in situ) PMID:18642128
- valopa: (Pharyngula:Prim-5, RNA in situ) PMID:18036148
- wnt11: (Pharyngula:Prim-15, RNA in situ); (Segmentation:20-25 somites, RNA in situ); 6 more
- tlr4bb: (Pharyngula:Prim-5, RNA in situ); (Pharyngula:Prim-15, RNA in situ); 3 more
- sema3d: (Pharyngula:Prim-5, RNA in situ) PMID:21108318
- hoxa5a: (Pharyngula:Prim-15, RNA in situ); (Segmentation:26+ somites, RNA in situ); 5 more
- atp1b2b: (Hatching:Long-pec, RNA in situ); (Pharyngula:Prim-15, RNA in situ); 2 more
- calb2b: (Pharyngula:Prim-15, RNA in situ); (Segmentation:20-25 somites, RNA in situ); 8 more
- ntrk1: (Larval:Day 6, RNA in situ) PMID:7781913
- nudt9: (Pharyngula:Prim-5, RNA in situ); (Pharyngula:Prim-25, RNA in situ); 3 more
- nid1a: (Pharyngula:Prim-5, RNA in situ) PMID:29169924; (Hatching:Long-pec, RNA in situ) PMID:29169924
- hspa5: (Segmentation:20-25 somites, RNA in situ); (Pharyngula:Prim-5, RNA in situ); 1 more
- ptprz1b (protein tyrosine phosphatase receptor type Z1b): (Pharyngula:Prim-15, RNA in situ); (Pharyngula:Prim-5, RNA in situ); 6 more
- rdh10a: (Pharyngula:High-pec, RNA in situ); (Hatching:Long-pec, RNA in situ)
- sb:cb306: (Hatching:Long-pec, RNA in situ); (Pharyngula:High-pec, RNA in situ)
- odad2: (Segmentation:26+ somites, RNA in situ); (Pharyngula:Prim-5, RNA in situ); 1 more
- mns1: (Segmentation:20-25 somites, RNA in situ); (Pharyngula:Prim-25, RNA in situ); 3 more
- uts2b: (Adult, RT-PCR) PMID:18403048; (Adult, RNA in situ) PMID:18403048
- mbd3b: (Pharyngula:Prim-25, RNA in situ); (Pharyngula:Prim-15, RNA in situ)
- gli1: (Pharyngula:Prim-15, RNA in situ) PMID:12620981
- fgfrl1b: (Pharyngula:High-pec, RNA in situ); (Hatching:Long-pec, RNA in situ)
- ebf1a: (Pharyngula:Prim-5, RNA in situ); (Segmentation:20-25 somites, RNA in situ); 1 more
- mxi1: (Segmentation:26+ somites, RNA in situ); (Pharyngula:Prim-5, RNA in situ); 1 more
- adarb1a (adenosine deaminase RNA specific B1a): (Pharyngula:Prim-25, RNA in situ) PMID:24818983; (Pharyngula:Prim-15, RNA in situ) PMID:24818983
- epas1b: (Hatching:Pec-fin, RNA in situ) PMID:16997637
- dctpp1: (Segmentation:26+ somites, RNA in situ); (Pharyngula:Prim-5, RNA in situ); 1 more
- sall3a: (Pharyngula:Prim-25, RNA in situ) PMID:38850245; (Pharyngula:Prim-5, RNA in situ) PMID:12590351; 1 more
- zbtb10: (Segmentation:20-25 somites, RNA in situ); (Pharyngula:Prim-25, RNA in situ); 5 more
- sccpdhb (saccharopine dehydrogenase b): (Pharyngula:Prim-5, RNA in situ); (Segmentation:20-25 somites, RNA in situ); 1 more
- ptpn2b: (Pharyngula:Prim-5, RNA in situ); (Hatching:Long-pec, RNA in situ); 5 more
- kcnip1b: (Pharyngula:Prim-25, RNA in situ); (Hatching:Long-pec, RNA in situ); 5 more
- col14a1a: (Pharyngula:Prim-15, RNA in situ); (Segmentation:26+ somites, RNA in situ); 3 more
- her8a: (Pharyngula:Prim-15, RNA in situ); (Pharyngula:Prim-5, RNA in situ) PMID:38850245; 5 more
- urp2: (Pharyngula:Prim-5, RNA in situ) PMID:25781313; (Adult, RT-PCR) PMID:25781313; 5 more
- sb:cb25: (Segmentation:20-25 somites, RNA in situ); (Pharyngula:Prim-25, RNA in situ); 3 more
- bmp4 (bone morphogenetic protein 4): (Hatching:Long-pec, RNA in situ) PMID:30889190
- celsr1b: (Juvenile:Days 30-44, RNA in situ) PMID:35213071; (Pharyngula:Prim-5, RNA in situ) PMID:35213071
- ucn1: (Pharyngula:Prim-5, RNA in situ) PMID:20533356; (Adult, RT-PCR) PMID:18403048; 1 more
- rab3da: (Pharyngula:Prim-5, RNA in situ) PMID:30504219
- grk5l: (Hatching:Long-pec, RNA in situ) PMID:23972986
- ppp1r14ab: (Pharyngula:High-pec, RNA in situ); (Hatching:Long-pec, RNA in situ); 5 more
- ntrk3b (neurotrophic tyrosine kinase, receptor, type 3b): (Larval:Day 6, RNA in situ) PMID:7781913
- hps5: (Segmentation:20-25 somites, RNA in situ); (Pharyngula:Prim-25, RNA in situ); 3 more
- ptprn2l: (Segmentation:26+ somites, RNA in situ); (Segmentation:20-25 somites, RNA in situ); 3 more
- znf503: (Hatching:Long-pec, RNA in situ); (Pharyngula:Prim-15, RNA in situ); 5 more
- camk2g1: (Pharyngula:Prim-25, RNA in situ); (Segmentation:20-25 somites, RNA in situ); 3 more
- gria3b: (Pharyngula:Prim-5, RNA in situ) PMID:18224707; (Larval:Protruding-mouth, RNA in situ) PMID:18224707; 1 more
- pitpnc1a: (Pharyngula:Prim-5, RNA in situ) PMID:30089250
- sdc2: (Pharyngula:Prim-25, RNA in situ); (Pharyngula:Prim-15, RNA in situ)
- rtn4rl1b: (Pharyngula:Prim-25, RNA in situ); (Segmentation:20-25 somites, RNA in situ); 3 more
- nkx6-2: (Pharyngula:Prim-5, RNA in situ) PMID:18062957; (Pharyngula:Prim-5, RNA in situ) PMID:22265871; 1 more
- dbx1b: (Larval:Protruding-mouth, RNA in situ) PMID:17994542; (Hatching:Long-pec, RNA in situ) PMID:17994542; 8 more
- sox13: (Segmentation:20-25 somites, RNA in situ); (Pharyngula:Prim-25, RNA in situ); 3 more
- tp53inp1: (Pharyngula:Prim-5, RNA in situ); (Pharyngula:High-pec, RNA in situ); 5 more
- cremb: (Adult, RT-PCR) PMID:24465396
- si:ch211-170a17.1 (si:ch211-170a17.1): (Segmentation:20-25 somites, RNA in situ); (Segmentation:26+ somites, RNA in situ); 1 more
- dyrk1ab: (Pharyngula:Prim-5, RNA in situ) PMID:31043432; (Larval:Day 5, RNA in situ) PMID:34090874
- trpc3: (Hatching:Long-pec, RNA in situ) PMID:24038627
- sulf2a: (Larval:Protruding-mouth, RNA in situ) PMID:33420239; (Hatching:Long-pec, RNA in situ) PMID:20981828; 10 more
- rgs6: (Segmentation:20-25 somites, RNA in situ); (Pharyngula:Prim-5, RNA in situ); 1 more
- apc (APC regulator of WNT signaling pathway): (Pharyngula:Prim-25, RNA in situ); (Segmentation:20-25 somites, RNA in situ); 3 more
- pparab: (Larval:Protruding-mouth, RNA in situ) PMID:30358936
- acsbg2: (Segmentation:20-25 somites, RNA in situ); (Segmentation:26+ somites, RNA in situ); 1 more
- st6gal1: (Pharyngula:Prim-25, RNA in situ) PMID:20855889; (Pharyngula:Prim-5, RNA in situ) PMID:20855889
- lratd1: (Segmentation:20-25 somites, RNA in situ); (Pharyngula:Prim-5, RNA in situ); 1 more
- anos1a: (Segmentation:20-25 somites, RNA in situ); (Pharyngula:Prim-15, RNA in situ); 5 more
- lamb2l: (Hatching:Long-pec, RNA in situ) PMID:21246659
- dspa: (Segmentation:20-25 somites, RNA in situ); (Pharyngula:Prim-5, RNA in situ); 1 more
- pcna: (Pharyngula:Prim-5, RNA in situ) PMID:19586528; (Pharyngula:Prim-5, RNA in situ) PMID:16028068
- dlg4b: (Pharyngula:High-pec, immunohistochemistry) PMID:15660367
- dnmt3ab: (Pharyngula:Prim-5, RNA in situ) PMID:24509247; (Larval:Protruding-mouth, RNA in situ) PMID:24509247; 1 more
- tbx3a: (Pharyngula:Prim-5, RNA in situ) PMID:31488564
- aurkb: (Pharyngula:Prim-25, RNA in situ) PMID:38850245; (Pharyngula:Prim-5, RNA in situ) PMID:38850245
- mpi: (Pharyngula:High-pec, RNA in situ); (Pharyngula:Prim-15, RNA in situ); 5 more
- slc2a3a: (Pharyngula:Prim-25, RNA in situ) PMID:24529979; (Pharyngula:Prim-5, RNA in situ) PMID:31507372; 1 more
- lmx1bb: (Hatching:Long-pec, RNA in situ) PMID:27553035; (Pharyngula:Prim-25, RNA in situ) PMID:27553035; 2 more
- septin3: (Pharyngula:Prim-5, RNA in situ) PMID:28261064
- cyp27c1: (Pharyngula:Prim-25, RNA in situ); (Segmentation:20-25 somites, RNA in situ); 5 more
- col18a1a: (Segmentation:26+ somites, RNA in situ); (Segmentation:20-25 somites, RNA in situ); 5 more
- pdia8: (Pharyngula:Prim-5, RNA in situ); (Segmentation:26+ somites, RNA in situ); 1 more
- grinab: (Pharyngula:Prim-5, RNA in situ) PMID:22240901
- mpp2b: (Segmentation:20-25 somites, RNA in situ); (Pharyngula:Prim-5, RNA in situ); 1 more
- sox11b: (Adult, RT-PCR) PMID:20951776; (Adult, RNA in situ) PMID:20951776
- rdh8a: (Segmentation:26+ somites, RNA in situ); (Segmentation:20-25 somites, RNA in situ); 1 more
- scn1ba: (Pharyngula:Prim-5, RNA in situ) PMID:17623064
- il1b: (Larval:Day 4, RT-PCR) PMID:37215570
- abca5: (Segmentation:20-25 somites, RNA in situ); (Pharyngula:Prim-15, RNA in situ); 3 more
- hoxb10a: (Hatching:Long-pec, RNA in situ); (Pharyngula:Prim-5, RNA in situ); 5 more
- ptprk: (Pharyngula:Prim-25, RNA in situ); (Pharyngula:Prim-15, RNA in situ); 5 more
- sb:cb1042 (sb:cb1042): (Segmentation:26+ somites, RNA in situ); (Pharyngula:Prim-5, RNA in situ); 3 more
- wnt7aa: (Adult, RT-PCR) PMID:24465396
- prkcg: (Hatching:Long-pec, immunohistochemistry) PMID:17403595
- sorbs3: (Pharyngula:Prim-15, RNA in situ) PMID:24004948
- cavin2b: (Segmentation:26+ somites, RNA in situ); (Segmentation:20-25 somites, RNA in situ); 3 more
- fn1a: (Adult, RNA in situ) PMID:27811277
- msx1b: (Pharyngula:Prim-5, RNA in situ) PMID:7768177; (Pharyngula:Prim-5, RNA in situ) PMID:15533825; 2 more
- neurog1: (Larval:Protruding-mouth, RNA in situ) PMID:23345245; (Pharyngula:Prim-5, RNA in situ) PMID:18572157; 16 more
- mad2l1: (Pharyngula:Prim-15, RNA in situ); (Pharyngula:Prim-5, RNA in situ); 3 more
- vsx2: (Pharyngula:Prim-5, RNA in situ) PMID:30813944; (Pharyngula:Prim-5, RNA in situ); 7 more
- npy: (Adult, RNA in situ) PMID:34363807; (Adult, immunohistochemistry) PMID:34363807; 1 more
- sulf2b: (Pharyngula:Prim-5, RNA in situ) PMID:33420239; (Pharyngula:Prim-5, RNA in situ) PMID:20981828
- rtn4b: (Pharyngula:Prim-5, RNA in situ) PMID:24755266; (Pharyngula:Prim-5, immunohistochemistry) PMID:24755266; 2 more
- ackr3b: (Segmentation:26+ somites, RNA in situ); (Segmentation:20-25 somites, RNA in situ); 3 more
- nefma: (Pharyngula:Prim-5, RNA in situ); (Larval:Day 5, RNA in situ); 6 more
- fosab: (Pharyngula:Prim-25, RNA in situ); (Pharyngula:High-pec, RNA in situ); 3 more
- msx1a (muscle segment homeobox 1a): (Pharyngula:Prim-5, RNA in situ); (Segmentation:26+ somites, RNA in situ); 1 more
- vegfd: (Pharyngula:Prim-5, RNA in situ) PMID:24269955
- wu:fq19e02: (Pharyngula:Prim-5, RNA in situ); (Pharyngula:Prim-25, RNA in situ)
- mcamb: (Adult, RNA in situ) PMID:27318029; (Adult, RT-PCR) PMID:27318029
- pou3f2a: (Pharyngula:Prim-5, RNA in situ)
- sh2b1: (Hatching:Long-pec, RNA in situ) PMID:40915553
- lzts2a: (Pharyngula:Prim-5, RNA in situ) PMID:22057270
- gata2a: (Pharyngula:Prim-5, RNA in situ) PMID:20610488
- gpia: (Pharyngula:Prim-15, RNA in situ); (Segmentation:20-25 somites, RNA in situ); 3 more
- shisa2a (shisa family member 2a): (Pharyngula:Prim-25, RNA in situ); (Pharyngula:Prim-15, RNA in situ)
- ntn2: (Pharyngula:Prim-25, RNA in situ) PMID:15973704
- prdm1a: (Segmentation:26+ somites, RNA in situ); (Segmentation:20-25 somites, RNA in situ); 1 more
- hoxc8a: (Segmentation:26+ somites, RNA in situ); (Pharyngula:High-pec, RNA in situ); 7 more
- hmgb1a: (Pharyngula:Prim-5, RNA in situ) PMID:20804857
- drd2l: (Larval:Day 5, RNA in situ) PMID:15188433; (Pharyngula:Prim-5, RNA in situ) PMID:15188433; 1 more
- plcb4b: (Hatching:Long-pec, RNA in situ) PMID:32312952
- mllt3: (Pharyngula:Prim-25, RNA in situ); (Pharyngula:Prim-5, RNA in situ); 3 more
- sb:cb215 (sb:cb215): (Hatching:Long-pec, RNA in situ); (Pharyngula:High-pec, RNA in situ)
- rhpn2: (Segmentation:20-25 somites, RNA in situ); (Pharyngula:Prim-25, RNA in situ); 3 more
- kiaa0319: (Larval:Day 4, RNA in situ) PMID:30950042; (Larval:Day 5, RNA in situ) PMID:30950042
- atp1a1a.1: (Hatching:Long-pec, RNA in situ); (Pharyngula:High-pec, RNA in situ); 2 more
- aplp2: (Pharyngula:Prim-25, RNA in situ) PMID:22275008
- aqp1a.1: (Pharyngula:Prim-25, RNA in situ); (Pharyngula:High-pec, RNA in situ); 5 more
- kif5ba: (Adult, RT-PCR) PMID:23684767
- nrxn1a: (Pharyngula:Prim-15, RNA in situ) PMID:22516065
- nrn1a: (Pharyngula:Prim-15, RNA in situ); (Pharyngula:Prim-25, RNA in situ); 3 more
- bmp2a: (Hatching:Long-pec, RNA in situ) PMID:36332886; (Larval:Protruding-mouth, RNA in situ) PMID:36332886
- ahr2: (Pharyngula:Prim-5, RNA in situ) PMID:12151636
- spata4: (Pharyngula:Prim-15, RNA in situ); (Pharyngula:Prim-25, RNA in situ)
- arnt2: (Pharyngula:Prim-5, RNA in situ) PMID:12151636
- wnt16: (Pharyngula:Prim-5, RNA in situ); (Pharyngula:Prim-15, RNA in situ); 3 more
- syne1a: (Segmentation:20-25 somites, RNA in situ); (Pharyngula:Prim-15, RNA in situ); 5 more
- dhrs3b (dehydrogenase/reductase 3b): (Pharyngula:High-pec, RNA in situ); (Segmentation:26+ somites, RNA in situ); 5 more
- syn2a: (Larval:Protruding-mouth, RNA in situ) PMID:25239370; (Pharyngula:Prim-15, RNA in situ) PMID:25239370; 1 more
- prickle1a: (Pharyngula:High-pec, RNA in situ); (Hatching:Long-pec, RNA in situ)
- thrab: (Pharyngula:Prim-15, RNA in situ) PMID:24877564; (Hatching:Long-pec, RNA in situ) PMID:24877564; 2 more
- rab3c: (Segmentation:26+ somites, RNA in situ); (Pharyngula:Prim-5, RNA in situ) PMID:18055165; 6 more
- jag2b: (Pharyngula:Prim-15, RNA in situ) PMID:15830385; (Pharyngula:Prim-5, RNA in situ) PMID:17389390; 1 more
- bnc1: (Larval:Days 14-20, RNA in situ) PMID:19956727
- dnaaf9: (Hatching:Long-pec, RNA in situ) PMID:42029186; (Pharyngula:Prim-15, RNA in situ) PMID:42029186; 1 more
- rpa3: (Segmentation:26+ somites, RNA in situ); (Pharyngula:Prim-25, RNA in situ); 3 more
- bdnf: (Pharyngula:Prim-25, RNA in situ); (Segmentation:20-25 somites, RNA in situ); 5 more
- dpysl5a (dihydropyrimidinase like 5a): (Pharyngula:Prim-5, RNA in situ) PMID:15922676
- im:7155668: (Pharyngula:Prim-25, RNA in situ); (Pharyngula:Prim-15, RNA in situ)
- glra3: (Larval:Day 5, RNA in situ) PMID:30323738
- bhlhe22: (Pharyngula:Prim-5, RNA in situ); (Larval:Day 5, RNA in situ); 7 more
- slc17a6b: (Pharyngula:Prim-5, RNA in situ) PMID:26896392; (Pharyngula:Prim-5, RNA in situ) PMID:18761336
- fn1b: (Adult, RNA in situ) PMID:27811277
- adh5: (Hatching:Long-pec, RNA in situ) PMID:12622732
- ccnjl (cyclin J like): (Pharyngula:Prim-15, RNA in situ); (Segmentation:26+ somites, RNA in situ); 3 more
- gad1b: (Hatching:Long-pec, RNA in situ) PMID:33077489; (Pharyngula:Prim-15, RNA in situ); 14 more
- dtx1: (Hatching:Long-pec, RNA in situ) PMID:26714454; (Larval:Protruding-mouth, RNA in situ) PMID:26714454; 1 more
- dmrt3a (doublesex and mab-3 related transcription factor 3a): (Larval:Protruding-mouth, RNA in situ) PMID:32357958; (Segmentation:26+ somites, RNA in situ); 8 more
- ndrg3a: (Hatching:Long-pec, RNA in situ) PMID:34665878
- pcsk1nl: (Hatching:Long-pec, RNA in situ) PMID:18948394; (Pharyngula:Prim-5, RNA in situ) PMID:18948394
- nlgn2a: (Pharyngula:Prim-5, RNA in situ) PMID:20063411; (Hatching:Long-pec, RNA in situ) PMID:20063411
- qki2: (Segmentation:20-25 somites, RNA in situ); (Larval:Protruding-mouth, RNA in situ) PMID:26727370; 2 more
- prox1a: (Pharyngula:Prim-5, immunohistochemistry) PMID:9767161; (Larval:Day 5, RNA in situ) PMID:16732279; 7 more
- nell2a: (Larval:Day 4, RNA in situ) PMID:35691514; (Larval:Protruding-mouth, RNA in situ) PMID:35691514; 1 more
- mab21l1: (Segmentation:20-25 somites, RNA in situ); (Pharyngula:Prim-25, RNA in situ); 5 more
- mag: (Pharyngula:High-pec, RNA in situ); (Larval:Day 5, RNA in situ) PMID:33300869; 1 more
- cxcr4b: (Segmentation:20-25 somites, RNA in situ); (Segmentation:26+ somites, RNA in situ); 3 more
- slitrk3b: (Larval:Protruding-mouth, RNA in situ) PMID:24123428
- map1lc3b: (Segmentation:20-25 somites, RNA in situ); (Segmentation:26+ somites, RNA in situ); 1 more
- ssbp3b: (Pharyngula:Prim-5, RNA in situ)
- mgat5: (Larval:Day 5, RNA in situ) PMID:27795824
- ndrg2: (Pharyngula:Prim-5, RNA in situ) PMID:34665878; (Hatching:Long-pec, RNA in situ) PMID:34665878
- avpr1ab: (Pharyngula:Prim-5, RNA in situ) PMID:23830982
- znf536: (Pharyngula:Prim-15, RNA in situ); (Pharyngula:Prim-25, RNA in situ); 3 more
- rxrga: (Hatching:Long-pec, RNA in situ) PMID:19855023; (Pharyngula:Prim-15, RNA in situ); 15 more
- mnx2a: (Pharyngula:Prim-5, RNA in situ) PMID:15063174; (Pharyngula:Prim-25, RNA in situ) PMID:15063174
- odad4: (Pharyngula:Prim-5, RNA in situ); (Pharyngula:Prim-25, RNA in situ); 5 more
- cxadr: (Pharyngula:Prim-5, RNA in situ); (Segmentation:26+ somites, RNA in situ); 1 more
- has2: (Segmentation:20-25 somites, RNA in situ); (Pharyngula:Prim-5, RNA in situ); 1 more
- celsr1a: (Juvenile:Days 30-44, RNA in situ) PMID:35213071
- psen2: (Pharyngula:Prim-5, RNA in situ) PMID:12424519
- dlg2: (Pharyngula:High-pec, immunohistochemistry) PMID:15660367
- zfp36l1a: (Segmentation:20-25 somites, RNA in situ); (Pharyngula:Prim-25, RNA in situ); 3 more
- atp1b2a: (Hatching:Long-pec, RNA in situ); (Pharyngula:Prim-15, RNA in situ); 5 more
- rgs2: (Pharyngula:Prim-5, RNA in situ) PMID:27979767
- auts2a: (Pharyngula:Prim-5, RNA in situ) PMID:23349641; (Pharyngula:Prim-5, RNA in situ) PMID:28626003
- apoeb: (Pharyngula:Prim-15, RNA in situ); (Pharyngula:Prim-25, RNA in situ); 3 more
- myo5aa (myosin VAa): (Pharyngula:Prim-15, RNA in situ) PMID:18078791
- prdm13: (Pharyngula:Prim-5, RNA in situ) PMID:18231586
- gapdhs: (Pharyngula:Prim-15, RNA in situ); (Pharyngula:Prim-25, RNA in situ); 5 more
- appl1: (Pharyngula:Prim-15, RNA in situ) PMID:18455989
- rcc1: (Segmentation:26+ somites, RNA in situ); (Pharyngula:Prim-25, RNA in situ); 3 more
- sb:cb951: (Pharyngula:Prim-5, RNA in situ); (Segmentation:26+ somites, RNA in situ); 3 more
- fbxo16: (Pharyngula:Prim-5, RNA in situ); (Segmentation:20-25 somites, RNA in situ); 3 more
- dpf2: (Pharyngula:Prim-25, RNA in situ) PMID:18765789
- dyrk2: (Pharyngula:Prim-5, RNA in situ) PMID:22898304
- notch1a: (Larval:Protruding-mouth, RNA in situ) PMID:18627107; (Hatching:Long-pec, RNA in situ) PMID:18627107; 1 more
- slirp: (Hatching:Long-pec, RNA in situ); (Pharyngula:High-pec, RNA in situ); 2 more
- tlcd1: (Larval:Day 4, RNA in situ) PMID:20549738
- msi2b: (Pharyngula:Prim-15, RNA in situ) PMID:24420905
- adcyap1b: (Pharyngula:Prim-5, RNA in situ) PMID:20526695; (Pharyngula:Prim-5, RNA in situ); 7 more
- olig1: (Hatching:Long-pec, RNA in situ) PMID:19253391; (Larval:Day 5, RNA in situ) PMID:33300869; 2 more
- mtor: (Hatching:Long-pec, RNA in situ) PMID:17222402
- pkp3a: (Hatching:Long-pec, RNA in situ) PMID:19158429
- lrp8: (Pharyngula:Prim-5, RNA in situ) PMID:22364494
- pax8: (Pharyngula:Prim-5, RNA in situ) PMID:18761336
- spock1: (Pharyngula:Prim-15, RNA in situ); (Pharyngula:Prim-25, RNA in situ); 3 more
- foxa: (Pharyngula:Prim-15, RNA in situ) PMID:24339784
- scrt1b: (Pharyngula:Prim-5, RNA in situ) PMID:21448584
- ntrk2a: (Larval:Day 6, RNA in situ) PMID:7781913
- irx5a: (Segmentation:26+ somites, RNA in situ); (Segmentation:20-25 somites, RNA in situ); 4 more
- flnba: (Hatching:Long-pec, RNA in situ); (Pharyngula:High-pec, RNA in situ)
- kif5c: (Hatching:Long-pec, RNA in situ) PMID:23684767; (Adult, RT-PCR) PMID:23684767; 2 more
- meis3: (Pharyngula:Prim-5, RNA in situ) PMID:11684652
- gjb10: (Adult, RT-PCR) PMID:18649188
- mfsd2aa: (Pharyngula:Prim-5, RNA in situ); (Segmentation:26+ somites, RNA in situ); 1 more
- shha (sonic hedgehog signaling molecule a): (Pharyngula:Prim-5, RNA in situ) PMID:32680935; (Pharyngula:Prim-5, RNA in situ) PMID:25255084; 4 more
- duox (dual oxidase): (Pharyngula:Prim-5, RNA in situ) PMID:26662995; (Pharyngula:Prim-25, RNA in situ) PMID:26662995; 1 more
- caln1: (Hatching:Long-pec, RNA in situ) PMID:23341937
- lsm12b: (Hatching:Long-pec, RNA in situ) PMID:26891128; (Larval:Days 7-13, RNA in situ) PMID:26891128
- mstnb: (Adult, RNA in situ) PMID:27811277
- ywhah: (Pharyngula:Prim-5, RNA in situ) PMID:17127101
- lrrc4ba: (Segmentation:26+ somites, RNA in situ); (Pharyngula:High-pec, RNA in situ); 5 more
- rem1: (Pharyngula:Prim-15, RNA in situ); (Pharyngula:Prim-25, RNA in situ); 3 more
- tac1: (Adult, RT-PCR) PMID:22430310; (Pharyngula:Prim-25, RNA in situ) PMID:23528978; 4 more
- mkxb: (Pharyngula:Prim-5, RNA in situ)
- sost: (Pharyngula:Prim-15, RNA in situ) PMID:22575304; (Pharyngula:Prim-5, RNA in situ) PMID:22575304
- sb:cb122: (Pharyngula:Prim-25, RNA in situ); (Pharyngula:Prim-15, RNA in situ)
- gpm6ab: (Larval:Days 21-29, RNA in situ) PMID:16289898; (Pharyngula:Prim-5, RNA in situ) PMID:16289898
- lrrn1: (Segmentation:26+ somites, RNA in situ); (Segmentation:20-25 somites, RNA in situ); 1 more
- zwi: (Larval:Day 4, RNA in situ) PMID:19126863
- sb:cb571: (Segmentation:26+ somites, RNA in situ); (Segmentation:20-25 somites, RNA in situ); 1 more
- mmp17b: (Pharyngula:High-pec, RNA in situ); (Hatching:Long-pec, RNA in situ); 5 more
- trim71: (Pharyngula:Prim-25, RNA in situ); (Pharyngula:Prim-5, RNA in situ); 3 more
- lrrk2 (leucine-rich repeat kinase 2): (Hatching:Long-pec, immunohistochemistry) PMID:27265751
- dre-mir-132-1: (Hatching:Long-pec, RNA in situ) PMID:25132384
- hcrtr2: (Hatching:Long-pec, RNA in situ) PMID:17941721
- nop2: (Segmentation:20-25 somites, RNA in situ); (Pharyngula:Prim-5, RNA in situ); 1 more
- sb:cb101 (sb:cb101): (Pharyngula:Prim-25, RNA in situ); (Pharyngula:Prim-15, RNA in situ)
- rarab (retinoic acid receptor, alpha b): (Pharyngula:High-pec, RNA in situ); (Pharyngula:Prim-5, RNA in situ) PMID:16455309; 3 more
- myh14: (Pharyngula:Prim-25, RNA in situ) PMID:23665442; (Hatching:Long-pec, RNA in situ) PMID:23665442
- vwc2: (Pharyngula:Prim-5, RNA in situ) PMID:28448525; (Hatching:Long-pec, RNA in situ) PMID:28448525; 1 more
- nbeaa (neurobeachin a): (Pharyngula:Prim-5, RNA in situ); (Segmentation:26+ somites, RNA in situ); 1 more
- scn4ab: (Adult, RT-PCR) PMID:16830092
- rsph1: (Segmentation:26+ somites, RNA in situ); (Pharyngula:Prim-5, RNA in situ); 1 more
- onecutl: (Segmentation:26+ somites, RNA in situ); (Hatching:Long-pec, RNA in situ); 5 more
- hmgb1b: (Pharyngula:Prim-25, RNA in situ); (Pharyngula:Prim-5, RNA in situ); 1 more
- stum: (Pharyngula:Prim-5, RNA in situ)
- tal1: (Segmentation:26+ somites, RNA in situ); (Pharyngula:Prim-5, RNA in situ) PMID:17722983; 2 more
- nxn: (Segmentation:26+ somites, RNA in situ); (Pharyngula:High-pec, RNA in situ); 5 more
- vim: (Segmentation:26+ somites, RNA in situ); (Pharyngula:Prim-25, RNA in situ); 10 more
- foxj1b: (Pharyngula:Prim-15, RNA in situ) PMID:19840756; (Hatching:Long-pec, RNA in situ) PMID:20937855
- dbx2: (Adult, RNA in situ) PMID:24465396; (Adult, RT-PCR) PMID:24465396; 6 more
- mbnl2: (Pharyngula:Prim-5, RNA in situ)
- mast1b: (Pharyngula:Prim-5, RNA in situ)
- rptor: (Hatching:Long-pec, RNA in situ) PMID:23972986
- atp1a3a: (Hatching:Pec-fin, RNA in situ) PMID:23400780; (Pharyngula:Prim-15, RNA in situ); 6 more
- pax6a: (Segmentation:20-25 somites, RNA in situ); (Segmentation:26+ somites, RNA in situ); 19 more
- shroom3: (Hatching:Long-pec, RNA in situ) PMID:25273069
- nell3: (Larval:Day 4, RNA in situ) PMID:35691514
- hoxc9a: (Segmentation:26+ somites, RNA in situ); (Pharyngula:Prim-25, RNA in situ); 5 more
- tafa3a: (Pharyngula:Prim-5, RNA in situ) PMID:29339520
- gpr158a: (Pharyngula:High-pec, RNA in situ); (Hatching:Long-pec, RNA in situ); 2 more
- pcdh9: (Pharyngula:Prim-15, RNA in situ) PMID:19616130; (Larval:Protruding-mouth, RNA in situ) PMID:19616130; 2 more
- brd2a: (Pharyngula:High-pec, RNA in situ) PMID:18402692; (Hatching:Pec-fin, RNA in situ) PMID:18402692
- phc2a: (Pharyngula:Prim-5, RNA in situ); (Segmentation:20-25 somites, RNA in situ); 1 more
- khdrbs1a: (Pharyngula:Prim-5, RNA in situ) PMID:29354154; (Pharyngula:Prim-5, RNA in situ); 3 more
- hoxd4a: (Pharyngula:Prim-5, RNA in situ) PMID:18627100
- cited4b: (Pharyngula:High-pec, RNA in situ); (Pharyngula:Prim-25, RNA in situ); 2 more
- appb: (Pharyngula:Prim-25, RNA in situ) PMID:18284334; (Larval:Day 4, RNA in situ) PMID:18284334; 6 more
- ssb: (Pharyngula:Prim-5, RNA in situ); (Segmentation:20-25 somites, RNA in situ); 1 more
- hoxb3a: (Pharyngula:Prim-15, RNA in situ) PMID:18469222; (Pharyngula:Prim-5, RNA in situ) PMID:16860306; 1 more
- irx2a: (Pharyngula:Prim-5, RNA in situ) PMID:16217788; (Pharyngula:Prim-25, RNA in situ); 1 more
- shtn1: (Larval:Protruding-mouth, RNA in situ) PMID:32406957
- pthlhb: (Larval:Protruding-mouth, RNA in situ) PMID:22761277
- ap1g2: (Pharyngula:Prim-5, RNA in situ) PMID:28372831
- zbtb16a: (Pharyngula:Prim-15, RNA in situ); (Pharyngula:Prim-25, RNA in situ)

Structure: spinal cord
Identifier: ZFA:0000075
Synonyms: medulla spinalis
Parent terms: is a anatomical entity; is a cavitated compound organ; part of central nervous system
Child terms with annotated genes: dorsal funiculus (2); lateral funiculus (2); ventral funiculus (5); dorsal horn spinal cord (7); ventral horn spinal cord (6); spinal cord interneuron (88); floor plate spinal cord region (35); central canal (19); lateral wall spinal cord (1); roof plate spinal cord region (7); spinal neuromere (1); spinal nerve root (6)
